Organism: Xenopus tropicalis
Source: Gene Ontology annotations
Aspect: biological process
Evidence codes: IBA biological aspect of ancestor; IEA electronic annotation

Genes annotated directly (1):
- park7 (parkinson protein 7): acts upstream of or within, IEA | involved in, IBA

Genes annotated directly: acts upstream of or within, IEA (26):
abl1, cat, cat.2, cat.3, duox1, duox2, epx, gclm, gpx1, gpx2, gpx3, gpx4, gpx7, gpx8, LOC100494804, mpo, msrb2, msrb3, nqo1, ptgs1, ptgs2, pxdn, tpo, txnrd1, txnrd2,
txnrd3

Genes annotated directly: involved in, IBA (11):
- hmox1 (heme oxygenase 1)
- hmox2 (heme oxygenase 2)
- meak7 (MTOR associated protein, eak-7 homolog)
- ncoa7 (nuclear receptor coactivator 7)
- oxr1 (oxidation resistance 1)
- prdx1 (peroxiredoxin 1)
- prdx2 (peroxiredoxin 2)
- prdx3 (peroxiredoxin 3)
- prdx4 (peroxiredoxin 4)
- tldc2 (TBC/LysM-associated domain containing 2)
- txnip (thioredoxin interacting protein)

Further genes annotated to more specific terms (19):
- atp13a2 (ATPase cation transporting 13A2)
- msra (methionine sulfoxide reductase A, gene 1)
- nfe2l2 (NFE2 like bZIP transcription factor 2)
- oser1
- srxn1 (sulfiredoxin 1)
- msra.2 (methionine sulfoxide reductase A, gene 2)
- sod3 (superoxide dismutase 3)
- lonp1 (lon peptidase 1, mitochondrial)
- fancc (FA complementation group C)
- pycr1 (pyrroline-5-carboxylate reductase family, member 1)
- prdx5 (peroxiredoxin 5)
- fbxo31 (F-box protein 31)
- ccs (copper chaperone for superoxide dismutase)
- romo1 (reactive oxygen species modulator 1)
- sod1 (superoxide dismutase 1)
- gsr (glutathione reductase)
- adprs (ADP-ribosylserine hydrolase)
- rad52 (RAD52 homolog, DNA repair protein)
- brf2 (BRF2 general transcription factor IIIB subunit)

GO term: response to oxidative stress
Any process that results in a change in state or activity of a cell or an organism (in terms of movement, secretion, enzyme production, gene expression, etc.) as a result of oxidative stress, a state often resulting from exposure to high levels of reactive oxygen species, e.g. superoxide anions, hydrogen peroxide (H2O2), and hydroxyl radicals.
Identifier: GO:0006979
Parent terms: is a response to stress
Child terms with annotated genes: response to reactive oxygen species (13); cellular response to oxidative stress (30)
